microRNA set: negative regulation of nucleotide metabolic process (GO:0045980)
Species: Homo sapiens
Database: miEAA, GO Annotations indirect mature

microRNAs (1):
- hsa-miR-335-5p
